Organism: Homo sapiens
Source: Harmonizome dataset Pathway Commons Protein-Protein Interactions
Set type: interacting protein
Association: protein-protein associations from low-throughput or high-throughput protein-protein interaction data
Measurement: association by data aggregation

Genes (1169):
RIOK1, CSK, RFC5, EIF2D, ADGRV1, YLPM1, PTP4A3, INPPL1, TRIP12, SRP68, SRSF7, AP3B1, EHD4, TLN2, CSNK1E, S100A7, KIF11, RPL32, TMEM33, HIP1, TYMS, APBB1IP, ARFGEF2, PES1, RAVER1,
SUGP2, EIF3H, CAPN1, HMGB2, POLR3D, MAP2K4, TAF5L, HIRA, STAG2, GOLGB1, EIF3A, GTPBP1, ENKD1, RPS21, U2AF1, SAR1B, SNW1, FERMT1, RPL24, PTBP3, RFC3, EIF3M, VASP, LIMS1, VTA1,
ATM, HSD17B10, EWSR1, PSMD3, DYNLL2, TRAP1, INTS8, TUBGCP2, BYSL, GSTK1, CDK9, EBNA1BP2, EIF3K, ATP5ME, HSPA8, RFX5, PRKDC, SMC1A, TAF1, SRSF11, PCNT, H1-10, CDK17, LRRFIP2, AKR7A2,
ACTR1A, SF3A3, RBM15, KTI12, USO1, DBN1, BBS9, HBE1, PSMB2, RCC2, MCM2, NFKB2, GTPBP4, PTPN11, MYL6, MED4, SMARCC1, NONO, NELFB, SNRNP70, PRDX2, OPTN, CSNK2A2, DNMT1, PCM1,
CLP1, CDK1, METTL13, ACTL6A, BLVRB, PIK3R4, RPS4X, PSMD12, TOMM34, SRP14, SRSF9, HBG2, PCF11, PSMA4, RAB35, HDAC1, WDR36, PBRM1, TOP2A, RPSA, FAF1, GSK3B, TCF20, DDX3X, MBD3,
SMC4, EIF2S1, ACAT1, POLR1C, RPS2, CCDC77, GOLGA7, SRSF2, EXOC5, CBL, INTS6, BABAM1, BUB3, MYH2, DTYMK, SNX2, DHX8, INTS13, EHD1, DOCK1, RPS6KB2, RPL5, MTREX, RB1CC1, BRIX1,
PHB1, VIPAS39, IGF2BP1, HNRNPA0, TUBA4A, PKN2, SF3A1, DDX23, MRPL43, ZMAT5, HAUS7, RPL11, CDC23, PLEC, DNAJA1, TUFM, GTF2I, PCBP1, CTNNB1, GTF3C5, YWHAH, CPSF1, WRNIP1, TRIM21, EXOSC6,
SCAF8, RAC1, MKNK1, SMN2, HDAC2, FYTTD1, TNFAIP2, IARS1, PAFAH1B3, DEPDC7, NDUFS1, ELF2, TRIP13, UCK2, MRPS23, MACF1, ALYREF, PELP1, RPL23, HNRNPA3, PLRG1, WDR33, DYNC1H1, CCT3, CAND1,
YBX1, SMC2, PPM1D, SEC31A, LRRC40, TTK, ZBTB7C, MED16, KLHL40, PSMC5, IPO9, AK2, ORC3, LRRC1, CHMP2A, SPTBN1, G3BP2, KRT8, SACK1D, UBE2M, RPL17, SNRNP48, LMNA, IGHG1, PAICS,
DDX47, FASN, PWP1, HSP90AB1, KIDINS220, STAT5B, SHOC2, PSMD2, AP1B1, G3BP1, EIF3C, MTA2, SMARCA5, HTATSF1, DYNC1LI2, RFX1, TUBB3, RANBP1, SRP72, MORF4L1, FUBP3, ERCC1, ACTB, UBN1, CORO1C,
RNF130, PTBP1, NCAPH, HNRNPL, LDLRAP1, RPL18A, TUBGCP4, EIF4E, RPS18, RNF17, KPNB1, QARS, NUP210, BTAF1, MYO15B, POLDIP3, HNRNPH3, BLM, MARK2, EEF1D, MAP4, DHX15, ANKRD17, NUP214, TUBG1,
GRIA4, IPO7, SEC31B, TPX2, VAPA, EXOC7, XPO1, AHNAK, IQGAP3, TXN, H1-4, HSP90AA1, AP2S1, EIF2S2, AKAP8, NAA15, H2BC13, HSPA6, HBG1, MAPRE1, ACTN4, ARFIP1, CLASP1, PPFIA1, PPIH,
MORF4L2, SARS1, ANXA11, COPS6, TUBB, MAGEE2, GSTP1, PRMT5, EIF4B, PCBP2, RPN1, PUM1, BID, GEMIN6, BCAS2, ATAD3A, CDC16, STON2, YARS1, FBL, HSPE1, SACS, CDK3, DNAJC13, SLC25A5,
CAPG, PMVK, RPS3, MAP2K3, DDX21, CTSH, BRD4, DDX41, PRPF3, ERLIN1, COPA, NFIC, DIAPH3, CCT6A, RPL15, LSM3, EEF2, PPID, WAPL, CROCC, CDKN2AIP, ARF5, ENAH, CPSF3, EIF4A1,
ARAP1, SUGT1, PFKM, LARS1, ACTC1, ARHGEF1, DOCK5, SRRM2, CFL1, PNP, RPL13, SND1, ANLN, BZW2, FAM110B, RBBP7, NCOR2, GTF2B, FLNB, SPEN, AFDN, COPB1, MYH9, RARS1, SRRM1,
MACROH2A1, SNRNP200, ARID1A, SDHB, RPL7, PPP1CB, MACROD1, XPO6, TOX4, FLOT1, COPG2, PFDN2, EXOC2, SPTAN1, OTUD4, NR2C2, RNPC3, PIK3R2, RAC2, RPL6, COPB2, RACGAP1, DECR1, CCT7, NSF,
RBM10, ASCC3, RPS15A, GNAI3, CHCHD3, IGF2R, UMPS, LAS1L, ILK, SUMO1, SNRPE, EIF3F, MED12L, VCAM1, TUBA3E, EXOC4, RPS27, HMGA1, FN1, GULP1, RPS28, MAD1L1, CAPZA1, SRSF4, RPL19,
TAF12, H3-4, PSMC2, IST1, VPS33B, NCOR1, PKP3, RBM45, TRUB1, MAP7, IPO5, CNOT10, NOP56, UBL5, TENT4A, RPS23, PRPF19, DCTN1, CHD4, DDX5, VIM, EPPK1, DDOST, MATR3, HIP1R,
PURA, TAGLN2, PRCC, HSPD1, KRT2, NUP93, ANP32B, PSMC4, YY1, HELLS, SF3B1, SMARCE1, GCN1, NAA38, MDN1, PARVA, UBR4, RBMS1, HBS1L, ETF1, TTC9C, IGF2BP2, SNRPA, ARPC5, HBZ,
FUS, RBM7, SIN3A, PHGDH, CAPZB, C1QTNF9, THOC1, IMMT, CSNK1D, CDC42EP1, CDC5L, SRSF1, PARVB, SRP9, MYO18A, RPL36, FKBP4, RPA2, HEATR1, TMPO, EPN1, TRIM33, PRP4K, NCBP1, BCL7C,
ABCE1, RPL38, ROCK2, PLK1, RBM3, CELF2, RAB10, PABPC4, PSMD9, TBL1XR1, PHF5A, PGAM5, SSRP1, CCT4, LMNB1, ETV6, NSUN5, XPO5, NDUFS3, CNOT1, PRPF8, GNB3, PDHA1, CSNK1A1, VPS51,
THOC2, MVP, ANXA7, PRPF6, USP10, NCAPD2, CCNT1, RPS24, HSPA12A, PAXIP1, RPS20, GSDME, YBX3, VPS35, RPLP0, CDC27, RPL4, GTF3C2, UBE2S, RPL8, SACK1H, EEF1B2, ITPK1, PPA1, PRPF40A,
RAB7A, KRT16, CPSF2, CHEK1, CDC14A, MSH2, FANCI, ZC3HC1, KHSRP, DNM2, PELO, COPS5, STK24, CHERP, SNRPB2, EHMT1, SFPQ, DDX18, NACA, CTNND1, CSTF3, CLTC, LRRC47, NARF, DPF2,
RBM4, PFN1, NAT10, THAP1, XRN2, PSMA1, VDAC1, WIZ, UCHL5, ACP1, PSMA7, POLE, SMARCAD1, PSMD13, CHD7, SMARCC2, NUP188, YWHAE, BOLA2, YWHAB, TBC1D15, RALY, MAP2K7, VCP, UPF2,
BANF1, PRMT1, NQO1, KDM1A, DYNC1LI1, CARD10, MTHFD1, GPS2, EIF3B, TANC2, NIPBL, RAP2B, AFG2B, GART, XRCC5, GP1BB, CTSD, UBE2Q1, VPS36, EIF3E, GTF3C4, CDC20, PUF60, HDLBP, PRDX1,
VPS33A, ACTR2, POLR2E, NR2F2, PIN1, CACYBP, SFI1, PPP1CC, H4C6, PPT1, EIF3J, SRP54, SF3B2, RNF2, LYPLA2, CWC15, YTHDC2, KIF27, EIF4E2, RBMX, CPNE3, ANAPC2, SMC3, SNRPD1, FHOD1,
TARDBP, EIF4G3, ILF2, PRRC2C, WDR5, NDC80, DDX39A, EIF3G, RPL22, GAPDH, OLA1, DCUN1D1, RPS7, TCERG1, HSPA1B, PPP1CA, SHROOM3, RPS14, BRD2, YWHAZ, HNRNPR, RAP1B, MAGEA6, AXIN1, FERMT3,
DDX6, ORC2, MAP2K2, RPL13A, CDC73, CNOT12, MTA3, PPP2R1B, THRAP3, SEPTIN9, KHDRBS1, NUP37, EPS15L1, DARS1, RPS11, PI4KA, KRT6A, FANCD2, NUDC, DIDO1, CBX3, GIPC1, NUDT21, NUP107, U2SURP,
GALK1, NKX1-1, UPF1, HK2, RPL23A, NACC1, EIF4A2, GANAB, HNRNPAB, CIRBP, RCC1, MRTO4, EIF3I, LENG9, GATAD2B, ACO2, DDX17, RPS26, HNRNPC, STAB1, HSPB1, OXSR1, LUC7L2, TLN1, HSPA9,
DDX1, KPNA1, DDX39B, RPL10, IQCB1, ANKHD1, APRT, SYMPK, SLC2A1, ATP5F1B, RPL7A, LDHA, VDAC2, PDLIM7, SETX, VAMP8, CRKL, TUBB4B, SRI, UTP18, RUVBL2, TAOK1, HNRNPA1, ERCC6L, PUM2,
RAD50, RPS9, CNOT3, NUF2, YTHDF2, ATP5F1A, SMARCD1, FSCN1, UBAP2L, AQR, DHX16, GNAS, FARSB, SMARCA2, ARHGEF2, GATAD2A, PCMT1, TTLL12, RPL21, CHMP4B, HLTF, PAK1, NF1, FLNA, KMT2D,
NUCLEOLIN, API5, ADNP, SCRIB, KIFBP, CYCS, WDR18, TAF9, DCTN2, RFC2, TUBA1C, KPNA2, SYK, MCM5, TRRAP, BZW1, STAT3, RPL26, U2AF2, DNAJC7, EEF1A1, LGALS1, ZNF638, ALDOA, SEC23B,
SEH1L, GEMIN4, RPS6KA4, RPL31, DHX30, DDX19B, BRD7, ARHGEF17, CSE1L, DRG1, FIP1L1, HUWE1, TEX15, SRSF6, RANBP2, NUP153, EIF5, LONP1, TUBGCP3, MED12, UBA5, KRT19, CAPNS1, EPS15, CAMSAP2,
CTNNA1, PDCD6IP, SKIL, TMTC2, PSMD11, PTGES3, RBBP5, HSD17B4, CAD, GCA, MAGED2, ERAL1, SF3B3, XRCC6, CKAP5, BAZ1A, RAD21, CCAR1, KANSL1, DSP, AARS1, DNM1L, EIF2B4, HSPA5, MEMO1,
EXOC1, ADAMTSL4, MPP2, HNRNPDL, BRD8, NCAPG, GSPT1, EPB41L3, EIF3L, CCT5, NIBAN2, COASY, TMOD3, USP24, RPL18, RBM39, LMO7, ATP5F1C, DIAPH1, RBM14, TARS1, ARF4, SNRPD2, STMN1, CHD3,
PCMTD2, MBNL1, LRPPRC, SLIRP, PSME3, RBBP4, RPS3A, USP39, INTS1, ITGA4, EDC4, HSP90B1, MAP2, LRWD1, CAPRIN1, ZNF326, SCYL2, SDCBP, ABCF3, RACK1, SUPT16H, LARP1, POGZ, SYNCRIP, STIP1,
CPSF7, NBN, RPL30, LRRC59, CHD1L, STOM, ATXN2L, HBA2, ERI2, HMMR, FLII, TIAL1, RPS13, EIF4A3, TFAM, TNPO1, RRP36, EIF4H, RPL10A, SNRPF, SQSTM1, SRP19, SNAPC4, KIF4A, TCP1,
XPC, RNF32-DT, INTS12, RPL3, ELAVL1, PPP2R1A, KRT9, RPS5, PSMC1, HIC2, PABPC1, PPIL1, IQGAP1, SART1, ECT2, SSUH2, FUBP1, HNRNPF, BACH1, MIF, POLD1, AP2A1, PDCD6, PDCD7, SENP3,
SEPTIN7, RBM17, UBL4A, ADGRB1, HNRNPUL1, ALDH18A1, ATR, SMARCA4, ZYX, ILF3, PTPN23, NRG1, KIF2C, DMAP1, EIF2S3, HP1BP3, SDHA, TRIM28, AURKA, CCT2, PRKAG1, CCNB1, RAN, TPR, COPS3,
RPS25, EPS8L2, PYCR1, SRSF5, EEFSEC, CLIC1, NOL8, EPRS1, NUP155, CASP3, TSG101, CNBP, SNUPN, NDUFA2, PSMC6, EIF5B, PAK4, BUB1B, ITSN2, MELK, SF1, NSUN2, CELF1, RSL1D1, HNRNPK,
SF3B4, TWF1, DOCK8, S100A8, TAF15, APC, FRG1, SUMO2, SHC1, CAMSAP3, GLRX3, ELP1, CCT8, SNX12, SREK1, SART3, SUPV3L1, ABCF1, AFG2A, YEATS4, HNRNPD, VCL, PICALM, INTS3, PSMB1,
ANXA1, CD2AP, CUL1, MCM7, POLR3E, SMCHD1, MLH1, DDX19A, ESYT1, TOP1, BCLAF1, PFKP, NOLC1, SRM, CDK12, RUVBL1, MCM4, PIMREG, SEC23A, COPG1, HERC1, RAE1, RAD18, SNRNP40, EXOC3,
LYPLA1, UBE2NL, EXOSC10, ARPC3, CLTA, DDB1, CLINT1, GTF3C1, SCN3A, ACSM3, CHD8, EMD, RPA1, MSH6, ANAPC1, DDX46, CTTN, VARS1, MRPL19, RXRB, STAG1, HNRNPM, PSMC3, RING1, IK,
MAGOH, GRB2, CLASP2, PDCD10, ATRX, LAGE3, SEC24C, BUB1, CPSF4, VRK1, DDX42, SNRPA1, CIAO1, AURKB, RPS6, RFC4, EIF3D, NAPA, DOCK2, ARGLU1, SNX3, PTBP2, GNA14, RANGAP1, MYBBP1A,
CSNK2B, PRRC2A, MLKL, DAZAP1, MRE11, NR2F6, PNN, USP48, SNRPD3, UBE2N, XIRP1, APOE, RPL35, FLNC, DHX9, MAPK1, NTPCR, RPL12, ESD, EIF4G1, HNRNPU, MARS1, ACTR3, HNRNPA2B1, TUBB1,
RTCB, ARL2, PFKL, PPIA, RPS19, PRDX6, FEN1, PSMD1, CSNK2A1, PARP1, KNL1, UNC45A, PABPN1, SF3A2, KIF21A, ITGA5, GNB1L, PSTPIP2, POLR2A, OGT, HNRNPH1, TRMT1L, PARP4, RCOR1, GTF3C3,
NPM1, RIF1, NELFCD, SMARCB1, SRSF3, EFTUD2, GMPS, ARCN1, AIMP2, PHB2, AP2M1, SCAP, TUBB6, HADHA, YES1, QKI, UBC, ANAPC7, ACIN1

Gene list: EIF4G2
eukaryotic translation initiation factor 4 gamma, 2. Translation initiation is mediated by specific recognition of the cap structure by eukaryotic translation initiation factor 4F (eIF4F), which is a cap binding protein complex that consists of three subunits: eIF4A, eIF4E and eIF4G. The protein encoded by this gene shares similarity with the C-terminal region of eIF4G that contains the binding sites for eIF4A and eIF3; eIF4G, in addition, contains a binding site for eIF4E at the N-terminus. Unlike eIF4G, which supports cap-dependent and independent translation, this gene product functions as a general repressor of translation by forming translationally inactive complexes. In vitro and in vivo studies indicate that translation of this mRNA initiates exclusively at a non-AUG (GUG) codon. Alternatively spliced transcript variants encoding different isoforms of this gene have been described. [provided by RefSeq, Jul 2008] (NCBI Entrez Gene Database, 1982)
Link: http://www.ncbi.nlm.nih.gov/gene/1982
